GO0046972 histone acetyltransferase activity h4 k16 specific
Rattus norvegicus, miEAA, miRWalk GO mature

microRNAs (1):
- rno-miR-290
